Gene list: cytosolic large ribosomal subunit
Species: Homo sapiens
Database: Harmonizome dataset GO Cellular Component Annotations 2025
Description: The large subunit of a ribosome located in the cytosol. (Gene Ontology, GO_0022625)
Link: http://amigo.geneontology.org/amigo/term/GO:0022625
Set type: cellular component
Association: gene-cellular component associations from curated gene annotations
Measurement: association by literature curation

Genes (52):
- RPLP0 (ribosomal protein lateral stalk subunit P0)
- RPL29 (ribosomal protein L29)
- RPL10A (ribosomal protein L10a)
- RPL32 (ribosomal protein L32)
- RPL39 (ribosomal protein L39)
- RPL4 (ribosomal protein L4)
- RPL35 (ribosomal protein L35)
- RPL5 (ribosomal protein L5)
- RPL17-C18orf32 (RPL17-C18orf32 readthrough)
- RPL23 (ribosomal protein L23)
- RPL18 (ribosomal protein L18)
- RPL39L (ribosomal protein L39 like)
- RPLP2 (ribosomal protein lateral stalk subunit P2)
- RPLP1 (ribosomal protein lateral stalk subunit P1)
- MRPL13 (mitochondrial ribosomal protein L13)
- RPL21 (ribosomal protein L21)
- RPL36A (ribosomal protein L36a)
- RPL12 (ribosomal protein L12)
- RSL24D1 (ribosomal L24 domain containing 1)
- RPL26L1 (ribosomal protein L26 like 1)
- RPL36AL (ribosomal protein L36a like)
- RPL19 (ribosomal protein L19)
- RPL14 (ribosomal protein L14)
- RPL13A (ribosomal protein L13a)
- RPL6 (ribosomal protein L6)
- RPL36 (ribosomal protein L36)
- RPL9 (ribosomal protein L9)
- RPL7L1 (ribosomal protein L7 like 1)
- RPL7 (ribosomal protein L7)
- RPL3L (ribosomal protein L3 like)
- RPL26 (ribosomal protein L26)
- RPL11 (ribosomal protein L11)
- UBA52 (ubiquitin A-52 residue ribosomal protein fusion product 1)
- RPL37A (ribosomal protein L37a)
- RPL30 (ribosomal protein L30)
- RPL37 (ribosomal protein L37)
- RPL7A (ribosomal protein L7a)
- RPL27 (ribosomal protein L27)
- RPL38 (ribosomal protein L38)
- RPL34 (ribosomal protein L34)
- RPL22 (ribosomal protein L22)
- RPL15 (ribosomal protein L15)
- RPL27A (ribosomal protein L27a)
- RPL28 (ribosomal protein L28)
- RPL41 (ribosomal protein L41)
- RPL23A (ribosomal protein L23a)
- RPL31 (ribosomal protein L31)
- RPL3 (ribosomal protein L3)
- RPL10L (ribosomal protein L10 like)
- RPL35A (ribosomal protein L35a)
- RPL18A (ribosomal protein L18a)
- RPL8 (ribosomal protein L8)
